GO term: phospholipid transfer activity
Species: Aspergillus nidulans FGSC A4
Database: Gene Ontology annotations
Description: Removes a phospholipid from a membrane or a monolayer lipid particle, transports it through the aqueous phase while protected in a hydrophobic pocket, and brings it to an acceptor membrane or lipid particle.
Identifier: GO:0120014
Synonyms: phospholipid carrier activity
Parent terms: is a lipid transfer activity
Child terms with annotated genes: phosphatidylcholine transfer activity (1); ceramide 1-phosphate transfer activity (1); phosphatidic acid transfer activity (2)
Aspect: molecular function
Evidence codes: IBA biological aspect of ancestor; IEA electronic annotation

Genes annotated directly (1):
- ANIA_05579 (membrane morphogenesis protein VPS13): enables, IBA; IEA

Further genes annotated to more specific terms (4):
- ANIA_03147 (GLTP domain-containing protein)
- ANIA_04295 (putative mitochondrial protein sorting (Msf1))
- ANIA_04997 (SEC14 family lipid-binding protein)
- ANIA_10983 (MSF1 domain protein)
